Organism: Homo sapiens
Source: Enrichr library Orphanet Augmented 2021
Set type: genes associated with a disease
Resource: http://www.orphadata.org/

Genes (101):
GPSM3, ELF4, SIPA1, ZC3H12A, ARHGEF1, PRKCD, TTC7A, NRROS, IFI30, UNC93B1, CSK, DOK1, GPR108, ARPC1B, APOBR, RHOG, ADPGK, TNIP1, NAGA, PLEKHO2, SHKBP1, CORO7, ZBTB7B, EML3, PNPLA6,
PSMB10, EDEM2, IKBKE, RNPEPL1, MGAT1, DOK3, DNM2, PARP10, TP53I13, RNF31, MAN2B1, ARHGAP45, TCIRG1, OGFR, LRCH4, MYD88, NADK, ZGPAT, PPM1M, NFKB2, RELB, OS9, CARD9, STXBP2, NCF1C,
STK10, ARAP1, GRK2, GNAI2, RHBDF2, LMF2, MOB3A, RNF166, PGLS, WDR81, NDST2, MICAL1, HDAC10, ATP13A1, ASCC2, TGFB1, MYO9B, MTMR14, PRMT2IP, RGS19, CIMAP1B, CLCN7, MRTFA, SH3BP1, STX4,
CYBC1, SCAMP2, VASP, ABCD1, ADAM8, GUSB, TRABD, ARHGAP4, GAK, WAS, CNPY3, SBNO2, SLC8B1, SLC38A10, ARSA, STARD3, TWF2, GRN, CTDSP1, MAP3K11, ARID5A, GMIP, NBEAL2, TYK2, CCDC22,
PPP6R1

Set: Alpha-mannosidosis, adult form ORPHA:309288
